# FASTK

Organism: Homo sapiens
Source: miEAA, miRTarBase mature

microRNAs (24):
- hsa-miR-106a-5p
- hsa-miR-134-3p
- hsa-miR-1343-5p
- hsa-miR-185-5p
- hsa-miR-3141
- hsa-miR-3150a-3p
- hsa-miR-3150b-3p
- hsa-miR-3151-5p
- hsa-miR-3175
- hsa-miR-331-3p
- hsa-miR-4447
- hsa-miR-4472
- hsa-miR-4736
- hsa-miR-4784
- hsa-miR-491-5p
- hsa-miR-657
- hsa-miR-6731-5p
- hsa-miR-6742-5p
- hsa-miR-6763-5p
- hsa-miR-6796-5p
- hsa-miR-6820-5p
- hsa-miR-6825-5p
- hsa-miR-8085
- hsa-miR-939-5p
